# BIOCARTA_EIF2_PATHWAY

Organism: Homo sapiens
Source: MSigDB 2026.2.Hs, BioCarta pathways

Regulation of eIF2. Protein phosphorylation plays an important role in the control of translation by eukaryotic initiation factor-2 (eIF-2). eIF-2 binds GTP and Met-tRNAi and transfers the Met-tRNA to the 40S subunit, to form the 43S preinitiation complex. Later in the cycle, prior to elongation, the bound GTP is hydrolyzed , releasing eIF-2-GDP. For eIF-2 to promote another round of initiation, GDP must be exchanged for GTP, a reaction catalyzed by eIF-2B. Kinases activated by viral infection (PKR), endoplasmic reticulum stress (PERK/PEK), amino acid deprivation (GCN2), and hemin deficiency (HRI) can phosphorylate the a subunit of eIF-2. This phosphorylation stabilizes the eIF-2-GDP-eIF-2B complex, inhibiting the turnover of eIF-2B. eIF-2B is also inhibited by GSK-3b phosphorylation. These events result in a shut-down of cellular protein synthesis and can lead to apoptosis.

Members (10):
- EIF5 (eukaryotic translation initiation factor 5)
- EIF2B5 (eukaryotic translation initiation factor 2B subunit epsilon)
- EIF2S2 (eukaryotic translation initiation factor 2 subunit beta)
- EIF2AK1 (eukaryotic translation initiation factor 2 alpha kinase 1)
- EIF2AK3 (eukaryotic translation initiation factor 2 alpha kinase 3)
- EIF2AK4 (eukaryotic translation initiation factor 2 alpha kinase 4)
- GSK3B (glycogen synthase kinase 3 beta)
- EIF2S3 (eukaryotic translation initiation factor 2 subunit gamma)
- EIF2AK2 (eukaryotic translation initiation factor 2 alpha kinase 2)
- EIF2S1 (eukaryotic translation initiation factor 2 subunit alpha)
